Organism: Homo sapiens
Source: miEAA, TissueAtlas mature

microRNAs (875):
hsa-miR-1225-5p, hsa-miR-1323, hsa-miR-636, hsa-miR-766-5p, hsa-miR-5787, hsa-miR-4649-3p, hsa-miR-500a-5p, hsa-miR-4682, hsa-miR-5581-5p, hsa-miR-769-3p, hsa-miR-203a-3p, hsa-miR-3173-3p, hsa-miR-3945, hsa-miR-510-5p, hsa-miR-551b-3p, hsa-miR-34b-5p, hsa-miR-4436b-3p, hsa-miR-4730, hsa-miR-892b, hsa-miR-1237-5p, hsa-miR-4793-3p, hsa-miR-126-3p, hsa-miR-3937, hsa-miR-337-5p, hsa-miR-4256,
hsa-miR-301a-3p, hsa-miR-4328, hsa-miR-576-3p, hsa-miR-202-3p, hsa-miR-3680-3p, hsa-miR-6088, hsa-miR-4470, hsa-miR-509-5p, hsa-miR-5010-5p, hsa-miR-3161, hsa-miR-296-5p, hsa-miR-4685-5p, hsa-miR-1321, hsa-miR-642b-3p, hsa-miR-34c-5p, hsa-miR-6515-5p, hsa-miR-1915-5p, hsa-miR-4753-5p, hsa-miR-378i, hsa-miR-455-5p, hsa-miR-4634, hsa-miR-10a-3p, hsa-miR-483-3p, hsa-miR-4688, hsa-miR-2681-5p,
hsa-miR-6127, hsa-miR-550a-3-5p, hsa-miR-451a, hsa-miR-4700-3p, hsa-miR-4506, hsa-miR-3130-3p, hsa-miR-4638-5p, hsa-miR-149-3p, hsa-miR-1238-3p, hsa-miR-1268a, hsa-miR-4290, hsa-miR-654-5p, hsa-miR-3186-3p, hsa-miR-6125, hsa-miR-4259, hsa-miR-3675-3p, hsa-miR-4636, hsa-miR-181b-5p, hsa-miR-4673, hsa-miR-4697-3p, hsa-miR-125b-5p, hsa-miR-654-3p, hsa-miR-30e-3p, hsa-miR-3714, hsa-miR-4770,
hsa-miR-4769-5p, hsa-miR-3162-3p, hsa-miR-664b-5p, hsa-miR-6090, hsa-miR-32-3p, hsa-miR-885-5p, hsa-miR-193a-3p, hsa-miR-140-5p, hsa-miR-200b-5p, hsa-miR-3180-5p, hsa-miR-34a-3p, hsa-miR-4786-3p, hsa-miR-195-5p, hsa-miR-18b-3p, hsa-miR-151a-5p, hsa-miR-30c-5p, hsa-miR-4666b, hsa-miR-1973, hsa-miR-1224-5p, hsa-miR-199a-3p, hsa-miR-5700, hsa-miR-487b-3p, hsa-miR-19b-3p, hsa-miR-4451, hsa-miR-3180,
hsa-miR-199b-5p, hsa-miR-4284, hsa-miR-4274, hsa-miR-3612, hsa-miR-6511a-5p, hsa-miR-96-5p, hsa-miR-4749-3p, hsa-miR-542-5p, hsa-miR-1825, hsa-miR-3960, hsa-miR-1275, hsa-miR-877-5p, hsa-miR-5739, hsa-miR-6081, hsa-miR-374b-5p, hsa-miR-548ae-3p, hsa-miR-4441, hsa-miR-204-5p, hsa-miR-664a-3p, hsa-miR-3940-5p, hsa-miR-4429, hsa-miR-4418, hsa-miR-3163, hsa-miR-5684, hsa-miR-135a-3p,
hsa-miR-4271, hsa-miR-142-3p, hsa-miR-513b-5p, hsa-miR-4487, hsa-miR-199a-5p, hsa-miR-151a-3p, hsa-miR-1288-3p, hsa-miR-4327, hsa-miR-6068, hsa-miR-208b-3p, hsa-miR-4300, hsa-miR-125a-3p, hsa-miR-4322, hsa-miR-4311, hsa-miR-937-3p, hsa-miR-4681, hsa-miR-4672, hsa-miR-4486, hsa-miR-664a-5p, hsa-miR-3127-5p, hsa-miR-6089, hsa-miR-126-5p, hsa-miR-149-5p, hsa-miR-583, hsa-miR-6130,
hsa-miR-4646-3p, hsa-miR-4430, hsa-miR-4669, hsa-miR-4522, hsa-miR-4516, hsa-miR-214-3p, hsa-miR-191-3p, hsa-miR-4710, hsa-miR-762, hsa-miR-659-3p, hsa-miR-425-3p, hsa-miR-342-3p, hsa-miR-1281, hsa-miR-146b-5p, hsa-miR-424-3p, hsa-miR-1234-3p, hsa-miR-598-3p, hsa-miR-2276-3p, hsa-miR-5196-5p, hsa-miR-4660, hsa-miR-4510, hsa-miR-204-3p, hsa-miR-6717-5p, hsa-miR-3652, hsa-miR-1303,
hsa-miR-33b-3p, hsa-miR-206, hsa-miR-3659, hsa-miR-101-3p, hsa-miR-3176, hsa-let-7e-5p, hsa-miR-640, hsa-miR-3188, hsa-miR-4746-3p, hsa-miR-130b-3p, hsa-miR-1246, hsa-miR-409-3p, hsa-miR-4787-3p, hsa-miR-3911, hsa-let-7d-5p, hsa-miR-933, hsa-let-7a-5p, hsa-miR-4778-5p, hsa-miR-1229-5p, hsa-miR-760, hsa-miR-10b-5p, hsa-miR-4294, hsa-miR-548f-3p, hsa-miR-512-3p, hsa-miR-5006-5p,
hsa-miR-429, hsa-miR-5572, hsa-miR-1307-3p, hsa-miR-103a-3p, hsa-miR-4728-5p, hsa-miR-3137, hsa-miR-1260b, hsa-miR-3677-3p, hsa-miR-370-3p, hsa-miR-3934-3p, hsa-let-7c-5p, hsa-miR-4442, hsa-miR-142-5p, hsa-miR-766-3p, hsa-miR-432-5p, hsa-miR-129-2-3p, hsa-miR-4499, hsa-miR-1226-5p, hsa-miR-4494, hsa-let-7f-1-3p, hsa-miR-4465, hsa-miR-4784, hsa-miR-3620-5p, hsa-miR-517-5p, hsa-miR-4326,
hsa-miR-2861, hsa-miR-130a-3p, hsa-miR-320d, hsa-miR-1291, hsa-miR-497-5p, hsa-miR-617, hsa-miR-1299, hsa-miR-6132, hsa-miR-490-3p, hsa-miR-452-5p, hsa-miR-610, hsa-miR-514b-3p, hsa-miR-4697-5p, hsa-miR-4725-3p, hsa-miR-127-3p, hsa-miR-3141, hsa-miR-5090, hsa-miR-4689, hsa-miR-6129, hsa-miR-193a-5p, hsa-miR-187-5p, hsa-miR-425-5p, hsa-miR-623, hsa-miR-557, hsa-miR-15b-5p,
hsa-miR-564, hsa-miR-4519, hsa-miR-186-5p, hsa-miR-298, hsa-miR-127-5p, hsa-miR-4676-5p, hsa-miR-10b-3p, hsa-miR-184, hsa-miR-361-3p, hsa-miR-5093, hsa-miR-1271-5p, hsa-miR-4656, hsa-miR-23a-3p, hsa-miR-193b-3p, hsa-miR-4270, hsa-miR-595, hsa-miR-210-3p, hsa-miR-4750-5p, hsa-miR-4513, hsa-miR-1587, hsa-miR-3177-5p, hsa-miR-532-3p, hsa-miR-4740-5p, hsa-miR-4446-3p, hsa-miR-2467-3p,
hsa-miR-3622b-5p, hsa-miR-1233-5p, hsa-miR-4458, hsa-miR-143-5p, hsa-miR-17-5p, hsa-miR-3190-3p, hsa-miR-1273c, hsa-miR-4783-3p, hsa-miR-4749-5p, hsa-miR-30b-3p, hsa-miR-21-3p, hsa-miR-574-5p, hsa-miR-3922-5p, hsa-miR-3692-5p, hsa-miR-134-5p, hsa-miR-5195-5p, hsa-miR-4422, hsa-miR-520d-3p, hsa-miR-5708, hsa-miR-2114-3p, hsa-miR-4657, hsa-miR-29b-3p, hsa-miR-183-3p, hsa-miR-378e, hsa-miR-181c-3p,
hsa-miR-4732-5p, hsa-miR-660-5p, hsa-let-7b-5p, hsa-miR-30a-5p, hsa-miR-23a-5p, hsa-miR-3147, hsa-miR-4433a-3p, hsa-miR-6134, hsa-miR-200a-5p, hsa-miR-374a-5p, hsa-miR-3622a-5p, hsa-miR-3064-5p, hsa-miR-758-5p, hsa-miR-1539, hsa-miR-1295b-3p, hsa-miR-3194-5p, hsa-miR-150-5p, hsa-miR-4674, hsa-miR-711, hsa-miR-200b-3p, hsa-miR-150-3p, hsa-miR-630, hsa-miR-4726-5p, hsa-miR-3189-3p, hsa-miR-378g,
hsa-miR-550a-5p, hsa-miR-1471, hsa-miR-1202, hsa-miR-139-5p, hsa-miR-3605-5p, hsa-miR-6503-3p, hsa-miR-4484, hsa-miR-4508, hsa-miR-494-3p, hsa-miR-451b, hsa-miR-634, hsa-miR-129-5p, hsa-miR-3976, hsa-miR-5196-3p, hsa-miR-99b-3p, hsa-miR-6073, hsa-miR-3151-5p, hsa-miR-518e-5p, hsa-miR-516a-5p, hsa-miR-3155a, hsa-miR-663b, hsa-miR-93-5p, hsa-miR-551b-5p, hsa-miR-4763-3p, hsa-miR-921,
hsa-miR-133a-3p, hsa-miR-939-5p, hsa-miR-6510-5p, hsa-miR-378b, hsa-miR-6515-3p, hsa-miR-124-3p, hsa-miR-20b-5p, hsa-miR-140-3p, hsa-miR-376c-3p, hsa-miR-92a-3p, hsa-miR-28-5p, hsa-miR-335-5p, hsa-let-7f-5p, hsa-miR-215-5p, hsa-miR-3184-3p, hsa-miR-30b-5p, hsa-miR-30c-2-3p, hsa-miR-4773, hsa-miR-4717-3p, hsa-miR-4725-5p, hsa-miR-4260, hsa-miR-4286, hsa-miR-3667-5p, hsa-miR-196a-5p, hsa-miR-526b-5p,
hsa-miR-516b-5p, hsa-let-7b-3p, hsa-miR-29a-3p, hsa-miR-3187-3p, hsa-miR-675-3p, hsa-miR-4748, hsa-miR-4687-3p, hsa-miR-4728-3p, hsa-miR-144-3p, hsa-miR-125a-5p, hsa-miR-3146, hsa-miR-4754, hsa-miR-3121-3p, hsa-miR-5187-5p, hsa-miR-652-5p, hsa-miR-4642, hsa-miR-5587-5p, hsa-miR-4659a-3p, hsa-miR-3915, hsa-miR-6165, hsa-miR-3131, hsa-miR-6716-3p, hsa-miR-4505, hsa-miR-3164, hsa-miR-4788,
hsa-miR-4632-5p, hsa-miR-605-5p, hsa-miR-4299, hsa-miR-1285-5p, hsa-miR-3200-5p, hsa-miR-4647, hsa-miR-625-5p, hsa-miR-4324, hsa-miR-376a-3p, hsa-miR-1229-3p, hsa-miR-4433a-5p, hsa-miR-518c-5p, hsa-miR-95-3p, hsa-miR-5194, hsa-miR-550b-2-5p, hsa-miR-330-3p, hsa-miR-3135b, hsa-miR-631, hsa-miR-4698, hsa-miR-4716-5p, hsa-miR-4443, hsa-miR-21-5p, hsa-miR-4743-5p, hsa-miR-181a-5p, hsa-miR-892c-3p,
hsa-miR-4769-3p, hsa-miR-1185-1-3p, hsa-miR-708-5p, hsa-miR-1307-5p, hsa-miR-3614-5p, hsa-miR-375-3p, hsa-miR-29c-3p, hsa-miR-4323, hsa-miR-3150b-5p, hsa-miR-211-3p, hsa-miR-148b-3p, hsa-miR-1914-3p, hsa-miR-3926, hsa-miR-4312, hsa-miR-361-5p, hsa-miR-3158-5p, hsa-miR-146a-5p, hsa-miR-423-3p, hsa-miR-4644, hsa-miR-3713, hsa-miR-19a-3p, hsa-miR-4296, hsa-miR-4734, hsa-miR-382-5p, hsa-miR-4488,
hsa-miR-498-5p, hsa-miR-3666, hsa-miR-338-5p, hsa-miR-200a-3p, hsa-miR-26a-5p, hsa-miR-10a-5p, hsa-miR-128-3p, hsa-miR-4787-5p, hsa-miR-151b, hsa-miR-1180-3p, hsa-miR-575, hsa-miR-4269, hsa-miR-1237-3p, hsa-miR-548x-3p, hsa-miR-4655-3p, hsa-miR-502-3p, hsa-miR-638, hsa-miR-4721, hsa-miR-339-3p, hsa-miR-3196, hsa-miR-4450, hsa-miR-532-5p, hsa-miR-4668-5p, hsa-miR-1181, hsa-miR-1909-5p,
hsa-miR-4496, hsa-miR-4539, hsa-miR-519e-5p, hsa-miR-501-3p, hsa-miR-5189-5p, hsa-miR-671-5p, hsa-miR-221-5p, hsa-miR-4440, hsa-miR-6084, hsa-miR-378j, hsa-miR-27b-3p, hsa-miR-4315, hsa-miR-320c, hsa-miR-6511a-3p, hsa-miR-3154, hsa-miR-670-5p, hsa-miR-1238-5p, hsa-miR-214-5p, hsa-miR-4534, hsa-miR-1276, hsa-miR-4317, hsa-miR-4472, hsa-miR-4653-3p, hsa-miR-3195, hsa-miR-495-3p,
hsa-miR-513a-5p, hsa-miR-5571-5p, hsa-miR-4444, hsa-miR-6722-3p, hsa-miR-4489, hsa-miR-2392, hsa-miR-381-3p, hsa-miR-4659b-3p, hsa-miR-3679-3p, hsa-miR-181c-5p, hsa-miR-320a-3p, hsa-miR-4701-5p, hsa-miR-6500-5p, hsa-miR-20a-5p, hsa-miR-665, hsa-miR-492, hsa-miR-4303, hsa-miR-4428, hsa-miR-4497, hsa-miR-4436a, hsa-miR-3648, hsa-miR-136-3p, hsa-miR-513c-5p, hsa-miR-548c-3p, hsa-miR-505-3p,
hsa-miR-518a-5p, hsa-miR-4520-2-3p, hsa-miR-1227-5p, hsa-miR-219a-5p, hsa-miR-374c-5p, hsa-miR-4280, hsa-miR-1208, hsa-miR-3917, hsa-miR-4715-5p, hsa-miR-205-3p, hsa-miR-188-5p, hsa-miR-1285-3p, hsa-miR-937-5p, hsa-miR-3171, hsa-miR-22-3p, hsa-miR-3180-3p, hsa-miR-3907, hsa-miR-3620-3p, hsa-miR-4485-3p, hsa-miR-5001-5p, hsa-miR-4746-5p, hsa-miR-4478, hsa-miR-378a-5p, hsa-miR-4462, hsa-miR-765,
hsa-miR-4755-3p, hsa-miR-625-3p, hsa-miR-3156-5p, hsa-miR-192-5p, hsa-miR-3682-3p, hsa-miR-5195-3p, hsa-miR-3189-5p, hsa-miR-663a, hsa-miR-373-3p, hsa-miR-197-5p, hsa-miR-5190, hsa-miR-25-3p, hsa-miR-4654, hsa-miR-431-5p, hsa-miR-574-3p, hsa-miR-3149, hsa-miR-5580-3p, hsa-miR-139-3p, hsa-miR-328-3p, hsa-miR-1183, hsa-miR-4633-5p, hsa-miR-5008-3p, hsa-miR-1306-3p, hsa-miR-5010-3p, hsa-miR-143-3p,
hsa-miR-4466, hsa-miR-4785, hsa-miR-3660, hsa-miR-136-5p, hsa-miR-650, hsa-miR-4727-3p, hsa-miR-6511b-5p, hsa-miR-30d-5p, hsa-miR-4737, hsa-miR-218-5p, hsa-miR-3610, hsa-miR-4251, hsa-miR-4314, hsa-miR-223-3p, hsa-miR-4476, hsa-miR-99b-5p, hsa-miR-4665-5p, hsa-miR-4738-3p, hsa-miR-486-5p, hsa-miR-4706, hsa-miR-4436b-5p, hsa-miR-4267, hsa-miR-1-3p, hsa-miR-4482-3p, hsa-miR-4664-3p,
hsa-miR-362-3p, hsa-miR-23c, hsa-miR-3651, hsa-miR-155-5p, hsa-miR-3125, hsa-miR-378a-3p, hsa-miR-4733-5p, hsa-miR-1915-3p, hsa-miR-132-3p, hsa-miR-525-5p, hsa-miR-4695-5p, hsa-miR-4713-3p, hsa-miR-324-5p, hsa-miR-138-2-3p, hsa-miR-3187-5p, hsa-miR-3663-5p, hsa-miR-24-1-5p, hsa-miR-499a-5p, hsa-miR-378c, hsa-miR-4468, hsa-miR-6126, hsa-miR-3617-5p, hsa-miR-145-3p, hsa-miR-1236-5p, hsa-miR-4800-5p,
hsa-miR-4310, hsa-miR-652-3p, hsa-miR-371b-5p, hsa-miR-648, hsa-miR-622, hsa-miR-718, hsa-miR-548ap-3p, hsa-miR-1305, hsa-miR-1268b, hsa-miR-4447, hsa-miR-3938, hsa-miR-122-5p, hsa-miR-6509-5p, hsa-miR-2278, hsa-miR-221-3p, hsa-miR-378f, hsa-miR-658, hsa-miR-590-5p, hsa-miR-885-3p, hsa-miR-3202, hsa-miR-4535, hsa-miR-4421, hsa-miR-15a-5p, hsa-miR-5088-5p, hsa-miR-1182,
hsa-miR-4707-5p, hsa-miR-431-3p, hsa-miR-4690-5p, hsa-miR-3616-3p, hsa-miR-6507-3p, hsa-miR-345-3p, hsa-miR-23b-3p, hsa-miR-363-3p, hsa-miR-1207-5p, hsa-miR-936, hsa-miR-3185, hsa-miR-490-5p, hsa-miR-30a-3p, hsa-miR-3148, hsa-miR-4739, hsa-miR-9-3p, hsa-miR-194-5p, hsa-miR-3138, hsa-miR-3155b, hsa-miR-4667-3p, hsa-miR-5100, hsa-miR-195-3p, hsa-miR-5008-5p, hsa-miR-4707-3p, hsa-miR-5197-3p,
hsa-miR-4481, hsa-miR-335-3p, hsa-miR-1228-3p, hsa-miR-24-3p, hsa-miR-582-5p, hsa-miR-4298, hsa-let-7i-5p, hsa-miR-4435, hsa-miR-1266-5p, hsa-miR-6075, hsa-miR-6500-3p, hsa-miR-4667-5p, hsa-miR-4767, hsa-miR-4313, hsa-miR-125b-2-3p, hsa-miR-338-3p, hsa-miR-6508-5p, hsa-miR-501-5p, hsa-miR-6069, hsa-miR-629-3p, hsa-miR-6124, hsa-miR-1290, hsa-miR-34a-5p, hsa-miR-422a, hsa-miR-4257,
hsa-miR-107, hsa-miR-940, hsa-miR-4701-3p, hsa-miR-664b-3p, hsa-miR-4646-5p, hsa-miR-181d-5p, hsa-miR-205-5p, hsa-miR-4483, hsa-miR-28-3p, hsa-miR-4530, hsa-miR-3177-3p, hsa-miR-508-5p, hsa-miR-602, hsa-miR-3972, hsa-miR-1203, hsa-miR-500a-3p, hsa-miR-4475, hsa-miR-3934-5p, hsa-miR-642a-3p, hsa-miR-6133, hsa-miR-106b-5p, hsa-miR-29c-5p, hsa-miR-1228-5p, hsa-miR-934, hsa-miR-154-5p,
hsa-miR-4741, hsa-miR-6076, hsa-miR-377-3p, hsa-miR-26b-5p, hsa-miR-4716-3p, hsa-miR-6086, hsa-miR-601, hsa-miR-200c-3p, hsa-miR-23b-5p, hsa-miR-30c-1-3p, hsa-miR-887-3p, hsa-miR-148a-3p, hsa-miR-145-5p, hsa-miR-514b-5p, hsa-miR-3120-3p, hsa-miR-4665-3p, hsa-miR-133b, hsa-miR-2116-3p, hsa-miR-3925-5p, hsa-miR-30e-5p, hsa-miR-572, hsa-miR-1972, hsa-miR-141-3p, hsa-miR-1185-2-3p, hsa-miR-4463,
hsa-miR-1207-3p, hsa-miR-324-3p, hsa-miR-3663-3p, hsa-miR-4306, hsa-miR-484, hsa-miR-874-3p, hsa-miR-4655-5p, hsa-miR-196b-5p, hsa-miR-198, hsa-miR-34c-3p, hsa-miR-22-5p, hsa-miR-4675, hsa-miR-1258, hsa-miR-1304-3p, hsa-miR-152-3p, hsa-miR-4768-3p, hsa-miR-100-5p, hsa-miR-3621, hsa-miR-6718-5p, hsa-miR-365a-5p, hsa-miR-6716-5p, hsa-miR-3193, hsa-miR-4425, hsa-miR-16-5p, hsa-miR-4651,
hsa-miR-1249-3p, hsa-miR-3646, hsa-miR-1255b-5p, hsa-miR-520b-3p, hsa-let-7g-5p, hsa-miR-345-5p, hsa-miR-4507, hsa-miR-4731-3p, hsa-miR-340-5p, hsa-miR-4498, hsa-miR-3654, hsa-miR-3170, hsa-miR-371a-5p, hsa-miR-4455, hsa-miR-6507-5p, hsa-miR-548ai, hsa-miR-4253, hsa-miR-483-5p, hsa-miR-423-5p, hsa-miR-135a-5p, hsa-miR-4758-5p, hsa-miR-2277-3p, hsa-miR-3935, hsa-miR-4531, hsa-miR-31-5p,
hsa-miR-3198, hsa-miR-3124-5p, hsa-miR-365b-5p, hsa-miR-4758-3p, hsa-miR-1260a, hsa-miR-212-3p, hsa-miR-6511b-3p, hsa-miR-4515, hsa-miR-373-5p, hsa-miR-4526, hsa-miR-378d, hsa-miR-4533, hsa-miR-539-5p, hsa-miR-563, hsa-miR-5585-3p, hsa-miR-5003-5p, hsa-miR-2117, hsa-miR-365a-3p, hsa-miR-3665, hsa-miR-1247-3p, hsa-miR-320e, hsa-miR-548q, hsa-miR-5703, hsa-miR-520e-3p, hsa-miR-3197,
hsa-miR-5696, hsa-miR-662, hsa-miR-197-3p, hsa-miR-4281, hsa-miR-5003-3p, hsa-miR-4793-5p, hsa-miR-770-5p, hsa-miR-4514, hsa-miR-98-5p, hsa-miR-3679-5p, hsa-miR-185-5p, hsa-miR-4714-5p, hsa-miR-6085, hsa-miR-27a-3p, hsa-miR-1469, hsa-miR-1261, hsa-miR-424-5p, hsa-miR-6083, hsa-miR-1247-5p, hsa-miR-6724-5p, hsa-miR-3918, hsa-miR-6512-5p, hsa-miR-4291, hsa-miR-4304, hsa-miR-4538,
hsa-miR-584-5p, hsa-miR-1250-5p, hsa-miR-193b-5p, hsa-miR-6720-3p, hsa-miR-493-3p, hsa-miR-4648, hsa-miR-224-5p, hsa-miR-3132, hsa-miR-3174, hsa-miR-99a-5p, hsa-miR-4776-5p, hsa-miR-4640-5p, hsa-miR-222-3p, hsa-miR-320b, hsa-miR-6074, hsa-miR-4449, hsa-miR-3619-5p, hsa-miR-4261, hsa-miR-331-3p, hsa-miR-4745-5p, hsa-miR-5584-5p, hsa-miR-3162-5p, hsa-miR-4684-3p, hsa-miR-6131, hsa-miR-98-3p

microRNA set: prostate
